Disease: Squamous cell carcinoma of lip
Species: Homo sapiens
Database: DisGeNET, all sources
UMLS: C0280302
Class: Neoplastic Process

Score 0.3 or more (3):
ING1, PTEN, TNFRSF10B

Score below 0.1, mostly text-mined (29):
TP53, CD44, ALDH1A1, BCL2, BRAF, CD68, FLT4, NR3C1, GZMB, HDAC2, HIF1A, MPO, MSN, NGFR, SERPINB5, CCL2, THM, TXN, VEGFA, HAT1, SQSTM1, PDPN, NES, CD274, FOXP3,
DDX60, NANOG, MAP1LC3B, GBP6
